Organism: Homo sapiens
Source: TransmiR v3, ChIP-seq

Level 1: binding at a predicted promoter (11):
hsa-mir-12136, hsa-mir-1302-10, hsa-mir-1302-3, hsa-mir-153-1, hsa-mir-26a-1, hsa-mir-340, hsa-mir-4793, hsa-mir-486-1, hsa-mir-626, hsa-mir-7-3, hsa-mir-7161

Level 2: binding at a promoter supported by high-throughput data (8):
hsa-mir-6866, hsa-mir-5009, hsa-mir-5001, hsa-mir-6859-3, hsa-mir-4485, hsa-mir-1253, hsa-mir-5094, hsa-mir-2909

Transcription factor: ZFP37 (ZFP37 zinc finger protein)
